Organism: Homo sapiens
Source: Harmonizome dataset PFOCR Pathway Figure Associations 2023
Set type: pathway

Genes (9):
KIT, STAT3, BTK, GRB2, STAT1, JAK2, CRK, LYN, FYN

Gene list: PMC2518463__F2
Binding of specific signalling proteins to phosphorylated tyrosine residues on KIT following receptor activation and the subsequent signalling events leading to mast cell responses (Pathway Figure Optical Character Recognition, )
Study: PMC2518463
Link: https://pfocr.wikipathways.org/figures/PMC2518463__F2.html
